# ZNF165 (zinc finger protein 165)

Organism: Homo sapiens
Source: ChEA3, Enrichr query co-occurrence library
Content: the 300 genes that most often appear with the factor in gene lists submitted for enrichment analysis

Co-occurring genes (299):
EGR1, BHLHE40, FOS, GDF15, ATF3, CXCL8, PMAIP1, DUSP5, AURKB, CHEK2, JUN, DDIT4, ADM, PPP1R15A, TNFAIP3, SLC7A11, DDIT3, HOOK2, IER3, UPP1, KLF4, NCOA3, ELF3, CDKN1A, GADD45B,
RGS2, KLF6, FOSL1, NR4A2, VSIG2, HMOX1, MAFF, INSIG1, ISG20, FOSB, DUSP12, SERPINB8, GEM, GADD45A, ID1, CD55, GPRC5A, SLC38A1, DLGAP5, CKS2, TRIB1, LONP1, GPAT3, BIRC3, LRIG1,
SGK1, CCL20, HOOK1, PHLDA1, THBS1, NFIL3, PTGS2, SLC2A3, AREG, HBEGF, IRS2, S100P, ZFP36, TXNIP, PXDN, SLC7A5, MT2A, JUNB, NFKBIA, CSRNP1, CSTB, DUSP4, ID2, MYC, CENPE,
ERRFI1, ANXA3, CCN1, REXO2, GABARAPL1, SOCS2, PLK2, APOBEC3B, EGR3, VEGFA, EPCAM, HMGCS1, TUFT1, CCN2, TNFRSF12A, CXCL2, CXCL10, TRIB3, CPA4, IFRD1, PRSS8, PLAU, EMP1, FZR1, BTG1,
DUSP6, NDC80, IFIT1, PLAUR, LAMP3, HMMR, KLF5, SERPINE1, CLDN1, MX1, KIF20A, SMIM29, MT1X, SPINT1, MXD1, NEURL1, TIPARP, CNTN1, CENPF, LCN2, CHAC1, BCL6, FHL2, MPZL2, IL1B,
PRC1, ALDH1A3, ASPM, IL6, BIRC5, H2BC5, IGFBP3, BIK, SLC3A2, LAMB3, CDC20, SERTAD1, CD24, STC2, DSC3, PMEPA1, MLF2, CCNB1, MAP7, MMP1, BTG2, H2BC21, HSPA1A, EFNA1, PCDHB16,
NAMPT, SOX4, ETS2, IFIT3, AKR1C3, ICAM1, RRM2, LAMC2, CA2, CLDN7, H1-2, ANXA1, EREG, CXCL1, CD83, LGALSL, CXCR4, TM4SF1, OASL, SOX9, IRF6, AURKA, ISG15, H2AC6, TUBB2A,
RND3, HERC5, TTK, LDLR, GATD3, NR4A3, KIF14, NDRG1, TNFRSF21, CEBPB, ID3, DNAJB9, ABCB1, WIPI1, DEPDC1B, CEP55, PTP4A3, TSC22D3, NFKBIZ, KIF11, MT1F, DUSP10, ATP1B1, PHLDA2, ELOVL7,
HSPH1, SPINT2, RGS16, HERPUD1, HSPA2, F2RL1, SLC20A1, ESRP1, EDN1, PRNP, SLPI, CITED2, CDH15, AVPI1, NEDD9, KLF10, IL32, ECT2, RBM47, ASNS, IRF1, H2BC8, SLC25A21, NABP1, HSPA5,
CCNA2, KIF2C, LSR, AKAP12, GCH1, PPY, STX3, IFI6, ZC3H12A, TGIF1, SERPINB2, IER5, CDK1, NEK2, NIBAN1, COLEC11, SACK1D, TENT5C, NFE2L3, MTHFD2, EFNB2, SLCO4A1, NCF2, TINAGL1, DTL,
EPHA2, CCND1, CEBPD, RHOB, SQLE, DKK1, DDR2, CDKN3, GRHL2, ITM2C, KRT18, NRIP1, LIPG, BAMBI, SGK3, G0S2, RELB, PKN1, JUP, TRIP13, PBK, LMNB1, CDC7, TK1, ELL2,
KLHL24, IMPA2, SLC27A2, SEL1L3, MYO5C, KIF23, JUND, PSRC1, PODXL, LIF, H4C8, OAS1, NUF2, NOCT, MELTF, MSMO1, KPNA2, MAP3K8, HSPA6, ADGRG1, CDC25A, EXO1, MREG, PRRG4
